GO term: sepiapterin reductase (NADP+) activity
Species: Mus musculus
Database: Gene Ontology annotations
Description: Catalysis of the reactions: 7,8-dihydrobiopterin + NADP+ = sepiapterin + NADPH + H+ and (6R)-L-erythro-5,6,7,8-tetrahydrobiopterin + 2 NADP+ = 6-pyruvoyl-5,6,7,8-tetrahydropterin + 2 H+ + 2 NADPH.
Identifier: GO:0004757
Parent terms: is a oxidoreductase activity, acting on the CH-OH group of donors, NAD or NADP as acceptor
Aspect: molecular function
Evidence codes: IBA biological aspect of ancestor; IDA direct assay; IEA electronic annotation; IMP mutant phenotype; ISO sequence orthology; ISS sequence or structural similarity

Genes annotated directly (1):
- Spr (sepiapterin reductase): enables, IMP (part of negative regulation of nitric oxide-cGMP mediated signal transduction) PMID:19429835; IDA (part of tetrahydrobiopterin biosynthetic process; occurs in cytosol) PMID:23640889; IDA PMID:9405351; IEA; 3 more
